Organism: Mus musculus
Source: singleCellBase
Tissue: Head

Markers, PMID 32066983 (1):
- Col23a1 (collagen, type XXIII, alpha 1)

Cell type: Tanycytes, Head
Papers: Spatiotemporal single-cell analysis of gene expression in the Mouse suprachiasmatic nucleus
